Disease: Costello syndrome
Species: Homo sapiens
Database: Alliance of Genome Resources disease annotations
Description: A RASopathy characterized by craniofacial dysmorphology, cardiac defects, mild mental retardation, and high birth weight followed by a failure to thrive and developmental delays.
Identifier: DOID:0050469
Synonyms: CSTLO; faciocutaneoskeletal syndrome; faciocutaneoskeletal syndromes; FCS syndrome; FCS syndromes
Parent terms: is a autosomal dominant disease; is a RASopathy; is a Multiple Abnormalities; is a Craniofacial Abnormalities
Evidence codes: IAGP association of genotype and phenotype; IEA electronic annotation

Associated genes (3):
- RRAS2 (RAS related 2): implicated via orthology, IEA based on RAS1 (Sce)
- RRAS (RAS related): implicated via orthology, IEA based on RAS1 (Sce)
- HRAS (HRas proto-oncogene, GTPase): implicated via orthology, IEA based on Hras (Mmu) | implicated, IAGP PMID:25914166; IAGP PMID:16170316; IAGP PMID:16881968; 1 more
